Klumpke paralysis
Homo sapiens, Enrichr library Rare Diseases GeneRIF Gene Lists

Set type: genes associated with a disease
Resource: https://www.ncbi.nlm.nih.gov/gene/about-generif

Genes (16):
CTNNB1, CYGB, ESR1, ESR2, GARS1, PMP22, RTKN, SEPTIN11, SEPTIN4, SEPTIN9, SPHK1, TIMP2, TRPM8, TRPV1, TRPV3, TRPV4
